Set: Human adenovirus 58 DNA binding protein (gene: E2A)
Species: Homo sapiens
Database: Enrichr library Virus-Host PPI P-HIPSTer 2020
Set type: human proteins that interact, or are predicted to interact, with a virus or viral protein
Resource: http://phipster.org/

Genes (27):
- PRPF40A (pre-mRNA processing factor 40A)
- CDK2 (cyclin dependent kinase 2)
- CTNNB1 (catenin beta 1)
- H2AC7 (H2A clustered histone 7)
- HLA-C (major histocompatibility complex, class I, C)
- BAG3 (BAG cochaperone 3)
- NPM1 (nucleophosmin 1)
- CHERP (calcium homeostasis endoplasmic reticulum protein)
- GRB2 (growth factor receptor bound protein 2)
- YWHAQ (tyrosine 3-monooxygenase/tryptophan 5-monooxygenase activation protein theta)
- YWHAE (tyrosine 3-monooxygenase/tryptophan 5-monooxygenase activation protein epsilon)
- H4C1 (H4 clustered histone 1)
- TRIM28 (tripartite motif containing 28)
- APP (amyloid beta precursor protein)
- YWHAB (tyrosine 3-monooxygenase/tryptophan 5-monooxygenase activation protein beta)
- SRC (SRC proto-oncogene, non-receptor tyrosine kinase)
- UBC (ubiquitin C)
- UBD (ubiquitin like modifier D)
- SFN (stratifin)
- YWHAH (tyrosine 3-monooxygenase/tryptophan 5-monooxygenase activation protein eta)
- EP300 (EP300 lysine acetyltransferase)
- CSNK2A1 (casein kinase 2 alpha 1)
- YWHAZ (tyrosine 3-monooxygenase/tryptophan 5-monooxygenase activation protein zeta)
- FN1 (fibronectin 1)
- YWHAG (tyrosine 3-monooxygenase/tryptophan 5-monooxygenase activation protein gamma)
- H2AC4 (H2A clustered histone 4)
- TCERG1 (transcription elongation regulator 1)
